Organism: Mus musculus
Source: miEAA, miRWalk GO mature

microRNAs (2):
- mmu-miR-149-5p
- mmu-miR-425-5p

microRNA set: GO0045948 positive regulation of translational initiation
